Complement Factor H Deficiency
Rattus norvegicus, Rat Genome Database disease ontology annotations

Identifier: DOID:9005377
Synonyms: C3G1; C3 glomerulopathy 1; CFHD; CFH Deficiency; Factor H Deficiency
Parent terms: is a kidney disease
Evidence codes: ISO sequence orthology

Genes annotated directly (1):
- Cfh (complement factor H): ISO from CTD; ISO from OMIM; ISO from ClinVar PMID:10206995
